# positive regulation of TRAIL-activated apoptotic signaling pathway (GO:1903984)

Organism: Mus musculus
Source: miEAA, GO Annotations indirect mature

microRNAs (52):
- mmu-miR-124-3p
- mmu-miR-144-3p
- mmu-miR-148a-3p
- mmu-miR-149-5p
- mmu-miR-152-3p
- mmu-miR-17-5p
- mmu-miR-181a-5p
- mmu-miR-181b-5p
- mmu-miR-18a-5p
- mmu-miR-19a-3p
- mmu-miR-19b-3p
- mmu-miR-205-5p
- mmu-miR-206-3p
- mmu-miR-20a-5p
- mmu-miR-214-3p
- mmu-miR-216a-5p
- mmu-miR-217-5p
- mmu-miR-21a-5p
- mmu-miR-221-3p
- mmu-miR-23a-5p
- mmu-miR-24-1-5p
- mmu-miR-24-2-5p
- mmu-miR-26a-5p
- mmu-miR-26b-5p
- mmu-miR-301a-3p
- mmu-miR-30a-5p
- mmu-miR-30c-5p
- mmu-miR-335-3p
- mmu-miR-344d-3p
- mmu-miR-344e-3p
- mmu-miR-3473a
- mmu-miR-365-3p
- mmu-miR-369-3p
- mmu-miR-374b-5p
- mmu-miR-410-3p
- mmu-miR-466f-3p
- mmu-miR-466f-5p
- mmu-miR-466h-5p
- mmu-miR-466i-3p
- mmu-miR-466j
- mmu-miR-466m-5p
- mmu-miR-466q
- mmu-miR-467f
- mmu-miR-486a-5p
- mmu-miR-494-3p
- mmu-miR-499-5p
- mmu-miR-568
- mmu-miR-669c-3p
- mmu-miR-669m-5p
- mmu-miR-687
- mmu-miR-696
- mmu-miR-7b-5p
